# Dravet syndrome

Organism: Homo sapiens
Source: GenCC gene-disease validity submissions

Genes (1):
- SCN1A (sodium voltage-gated channel alpha subunit 1): definitive (autosomal dominant, ClinGen) PMID:16921370 PMID:17537961; strong (autosomal dominant, PanelApp Australia) PMID:12754708 PMID:25754450

Identifier: MONDO:0100135
